Structure: somatic cell
Species: Drosophila melanogaster
Database: Alliance of Genome Resources curated wild-type expression
Description: Any cell that is not a germ cell (Okada, 1998). During development, somatic cells differentiate into various types, but they do not persist beyond the lifespan of a single organism (Okada, 1998).
Identifier: FBbt:00100318
Parent terms: is a cell
Child terms with annotated genes: epithelial cell (716); dorsal vessel wall cell (68); alary cell (2); embryonic/larval midgut cell (161); corneagenous cell (1); oenocyte (106); hemocyte (260); muscle cell (1070); neuron (1397); glial cell (595); sensory organ cell (578); embryonic/larval heart anchoring cell (7); ovarian sheath cell (12); specialized Malpighian tubule cell (62); peritracheal cell (5); somatic cell of ovariole (468); somatic cell of testis (94); somatic precursor cell (775); fat cell (4); nephrocyte (308); precursor of adult central brain neuropil glia (2); larval sheath cell of ovary (2); embryonic/larval midline accessory cell (53); semen-secreting cell of the male reproductive system (22); somatic cell of larval testis (1); somatic cell of ectoderm (38); somatic cell of embryonic/larval hindgut (4); somatic cell of embryonic/larval midgut primordium (1); somatic cell of midline primordium (23)
Further genes annotated only to more specific terms: 3265

Genes expressed here (32):
- HnRNP-K (Heterogeneous nuclear ribonucleoprotein K): (dorsal closure stage, immunohistochemistry) PMID:10523673; (embryonic stage 13, immunohistochemistry) PMID:10523673; 28 more
- slam (slow as molasses): (embryonic stage 5, immunohistochemistry) PMID:14738740; (embryonic stage 5, RNA in situ) PMID:14738740; 2 more
- Dp1 (Dodeca-satellite-binding protein 1): (larval stage, immunohistochemistry) PMID:12723691
- Fmr1 (Fragile X messenger ribonucleoprotein 1): (embryonic stage 5, immunohistochemistry) PMID:11046149
- vir (virilizer): (embryonic stage 11, RNA in situ) PMID:11156988; (embryonic stage 5, RNA in situ) PMID:11156988; 17 more
- PpD3 (Protein phosphatase D3): (embryonic stage 5, immunohistochemistry) PMID:10899584
- nmo (nemo): (embryonic stage 6, RNA in situ) PMID:11231065; (embryonic stage 10, RNA in situ) PMID:11231065; 3 more
- Amph (Amphiphysin): (embryonic stage 5, immunohistochemistry) PMID:11748137
- Tip60 (Tat interactive protein 60kDa): (embryonic stage 3, immunohistochemistry) PMID:19949809
- Sxl (Sex lethal): (embryonic stage, immunohistochemistry) PMID:10555143; (blastoderm stage, in situ reporter) PMID:10555143
- Prx2 (Peroxiredoxin 2): (embryonic stage 5, immunohistochemistry) PMID:21316590; (embryonic stage 4, immunohistochemistry) PMID:21316590
- pbl (pebble): (embryonic stage 10, immunohistochemistry) PMID:10640710; (early extended germ band stage, immunohistochemistry) PMID:10640710; 5 more
- dom (domino): (blastoderm stage, immunohistochemistry) PMID:11262242; (dorsal closure stage, immunohistochemistry) PMID:11262242; 28 more
- Adar (Adenosine deaminase acting on RNA): (embryonic stage 5, RNA in situ) PMID:19720447
- jumu (jumeau): (embryonic stage 6, immunohistochemistry) PMID:10887088; (embryonic stage 5, immunohistochemistry) PMID:10887088
- spen (split ends): (embryonic stage 10, immunohistochemistry) PMID:10704397; (gastrula stage, immunohistochemistry) PMID:10704397; 5 more
- aPKC (atypical protein kinase C): (embryonic stage 7, immunohistochemistry) PMID:10995441; (embryonic stage 5, immunohistochemistry) PMID:10995441; 3 more
- Sumo (Small ubiquitin like modifier): (embryonic stage 4, immunohistochemistry) PMID:10629064; (embryonic stage 6, immunohistochemistry) PMID:10629064; 3 more
- CASK (CASK): (embryonic stage 6, immunohistochemistry) PMID:11409895; (embryonic stage 7, immunohistochemistry) PMID:11409895; 1 more
- Nrt (Neurotactin): (embryonic stage 6, immunohistochemistry) PMID:10995441; (embryonic stage 7, immunohistochemistry) PMID:10995441; 2 more
- Act5C (Actin 5C): (adult stage, in situ reporter) PMID:18245854
- Itgbn (Integrin betanu subunit): (embryonic stage 6, RNA in situ) PMID:26321638; (embryonic stage 5, RNA in situ) PMID:26321638
- Bap111 (Brahma associated protein 111kD): (gastrula stage, immunohistochemistry) PMID:11331758; (embryonic stage 13, immunohistochemistry) PMID:11331758; 14 more
- woc (without children): (embryonic stage 5, RNA in situ) PMID:10993670
- nullo (nullo): (embryonic stage 6, in situ reporter) PMID:14691551; (embryonic stage 5, in situ reporter) PMID:14691551; 2 more
- Neurl4 (Neuralized E3 ubiquitin protein ligase 4): (embryonic stage 4, immunohistochemistry) PMID:26116656
- Baldspot (baldspot): (embryonic stage 5, RNA in situ) PMID:17666430
- par-6 (par-6): (embryonic stage 13, immunohistochemistry) PMID:11146625
- Xpd (Xeroderma pigmentosum D): (gastrula stage, immunohistochemistry) PMID:10198066; (embryonic stage 15, immunohistochemistry) PMID:10198066; 16 more
- ftz-f1 (ftz transcription factor 1): (embryonic stage 5, immunohistochemistry) PMID:11520662
- Det (Deterin): (embryonic stage 5, RNA in situ) PMID:10764741
- Calr (Calreticulin): (embryonic stage 5, RNA in situ) PMID:14508319
